Kinase: EPHB1 (EPH receptor B1)
Organism: Homo sapiens
Source: PTMsigDB
Category: kinase substrate sites from in vitro kinase-to-phosphosite screens

Substrates and sites (107):
- PXN (paxillin): Y88
- TIMM44 (translocase of inner mitochondrial membrane 44): Y435
- SUGT1 (SGT1 assembly cochaperone of MIS12 kinetochore complex): Y251
- USO1 (USO1 vesicle transport factor): Y655
- COPB2 (coat protein complex I subunit beta 2): Y765
- ATP5F1B (ATP synthase F1 subunit beta): Y418
- MSN (moesin): Y116
- ANXA2 (annexin A2): Y30
- DLG1 (discs large MAGUK scaffold protein 1): Y709
- GYG1 (glycogenin 1): Y315
- SPTLC2 (serine palmitoyltransferase long chain base subunit 2): Y557
- EIF3A (eukaryotic translation initiation factor 3 subunit A): Y32
- RHOA (ras homolog family member A): Y34
- CYRIB (CYFIP related Rac1 interactor B): Y36
- AMPD2 (adenosine monophosphate deaminase 2): Y116
- GSR (glutathione-disulfide reductase): Y289
- PPFIBP1 (PPFIB scaffold protein 1): Y798
- DIDO1 (death inducer-obliterator 1): Y1700
- FASN (fatty acid synthase): Y1047; Y2454
- PGRMC1 (progesterone receptor membrane component 1): Y180
- INPPL1 (inositol polyphosphate phosphatase like 1): Y1135
- YTHDF2 (YTH N6-methyladenosine RNA binding protein F2): Y560
- GSTP1 (glutathione S-transferase pi 1): Y64
- EML4 (EMAP like 4): Y226
- TBL1XR1 (TBL1X/Y related 1): Y446
- HNRNPU (heterogeneous nuclear ribonucleoprotein U): Y506
- TKT (transketolase): Y4
- RRM1 (ribonucleotide reductase catalytic subunit M1): Y232
- CDK6 (cyclin dependent kinase 6): Y24
- CHMP5 (charged multivesicular body protein 5): Y94
- PSMB4 (proteasome 20S subunit beta 4): Y102
- RAB1B (RAB1B, member RAS oncogene family): Y5
- EPHB2 (EPH receptor B2): Y602
- FLNA (filamin A): Y1519
- RFC2 (replication factor C subunit 2): Y34
- MOV10 (Mov10 RNA helicase): Y980
- CAND1 (cullin associated and neddylation dissociated 1): Y6
- MYH9 (myosin heavy chain 9): Y151; Y190; Y193
- RPS10 (ribosomal protein S10): Y82
- TXNRD1 (thioredoxin reductase 1): Y163
- ERP29 (endoplasmic reticulum protein 29): Y66
- RPS26 (ribosomal protein S26): Y62
- ADSS2 (adenylosuccinate synthase 2): Y239
- DHX9 (DExH-box helicase 9): Y9
- SF3B2 (splicing factor 3b subunit 2): Y371
- ANP32A (acidic nuclear phosphoprotein 32 family member A): Y148
- HNRNPH1 (heterogeneous nuclear ribonucleoprotein H1): Y276
- NELFE (negative elongation factor complex member E): Y367
- DNAJC2 (DnaJ heat shock protein family (Hsp40) member C2): Y90
- CAPZB (capping actin protein of muscle Z-line subunit beta): Y232
- CPD (carboxypeptidase D): Y1129
- SLC1A5 (solute carrier family 1 member 5): Y296
- EIF3L (eukaryotic translation initiation factor 3 subunit L): Y36
- ANXA3 (annexin A3): Y15
- TUFM (Tu translation elongation factor, mitochondrial): Y246
- POLR2B (RNA polymerase II subunit B): Y845
- RAB7A (RAB7A, member RAS oncogene family): Y183
- PGRMC2 (progesterone receptor membrane component 2): Y210
- SPTBN1 (spectrin beta, non-erythrocytic 1): Y493; Y777
- PSMC1 (proteasome 26S subunit, ATPase 1): Y439
- TFRC (transferrin receptor): Y20
- BRK1 (BRICK1 subunit of SCAR/WAVE actin nucleating complex): Y63
- DNAJA2 (DnaJ heat shock protein family (Hsp40) member A2): Y54
- EPHB1 (EPH receptor B1): Y155; Y161
- PPP1R11 (protein phosphatase 1 regulatory inhibitor subunit 11): Y64
- LRRFIP1 (LRR binding FLII interacting protein 1): Y541
- CMPK1 (cytidine/uridine monophosphate kinase 1): Y166
- VARS1 (valyl-tRNA synthetase 1): Y280
- RPL4 (ribosomal protein L4): Y264
- DBN1 (drebrin 1): Y163
- P0DMV8-2: Y556
- PGM1 (phosphoglucomutase 1): Y353
- SPTAN1 (spectrin alpha, non-erythrocytic 1): Y2442
- RPL7 (ribosomal protein L7): Y139
- RHOC (ras homolog family member C): Y34
- PGK1 (phosphoglycerate kinase 1): Y48
- PABPC1 (poly(A) binding protein cytoplasmic 1): Y291; Y297
- BLMH (bleomycin hydrolase): Y284; Y288
- MATR3 (matrin 3): Y250
- CDC123 (cell division cycle 123): Y301
- EIF5A (eukaryotic translation initiation factor 5A): Y69
- DSTN (destrin, actin depolymerizing factor): Y82; Y85
- PALLD (palladin, cytoskeletal associated protein): Y731
- MCM5 (minichromosome maintenance complex component 5): Y403; Y248
- HDLBP (high density lipoprotein binding protein): Y40
- ACTN1 (actinin alpha 1): Y511
- RPLP2 (ribosomal protein lateral stalk subunit P2): Y3; Y7
- UPF1 (UPF1 RNA helicase and ATPase): Y947
- PABPC4 (poly(A) binding protein cytoplasmic 4): Y297
- NPM1 (nucleophosmin 1): Y67
- RPS16 (ribosomal protein S16): Y82
- H3-5 (H3.5 histone): Y41
- RNF113A (ring finger protein 113A): Y249
- NAXE (NAD(P)HX epimerase): Y152
- CTTN (cortactin): Y141
- SHMT2 (serine hydroxymethyltransferase 2): Y207
- ATIC (5-aminoimidazole-4-carboxamide ribonucleotide formyltransferase/IMP cyclohydrolase): Y289; Y292
- GOT2 (glutamic-oxaloacetic transaminase 2): Y75
- GARS1 (glycyl-tRNA synthetase 1): Y453
- EIF4A3 (eukaryotic translation initiation factor 4A3): Y155
- MDH2 (malate dehydrogenase 2): Y56
- GOT1 (glutamic-oxaloacetic transaminase 1): Y50
- OSBP (oxysterol binding protein): Y767
- LDHB (lactate dehydrogenase B): Y240
- PSMD9 (proteasome 26S subunit, non-ATPase 9): Y41
- RPL27 (ribosomal protein L27): Y49
- HTATSF1 (HIV-1 Tat specific factor 1): Y650
